Transcription factor: IRF8 (interferon regulatory factor 8)
Species: Homo sapiens
Database: ChEA3 tissue library, heart
Content: genes co-expressed with the factor in samples of this tissue

Co-expressed genes (300):
CD4, CD53, LAPTM5, CD86, MS4A4A, CSF1R, NLRP3, LCP2, LRRC25, RNASE6, SLCO2B1, MAFB, C1QC, MRC1, STAB1, TBXAS1, THEMIS2, MS4A7, IRF5, RNASE1, FPR3, NOD2, C1QA, C1QB, FCER1G,
AIF1, GNA15, ITGAM, CLEC10A, SIGLEC1, HLA-DRA, HLA-DPA1, PILRA, C1orf162, ALOX5, FCGR3A, LYVE1, CCR2, PMP22, MSR1, VSIG4, PIK3R5, SLAMF8, CD300LB, TLR8, ADORA3, CD74, C3AR1, LIPE, TNFSF8,
PTAFR, HADHB, HLA-DPB1, CASQ2, PLIN4, MRPS18B, CD300LF, HLA-DMA, DUSP22, DAPP1, SLC25A4, TIPE2, CMPK2, IGHV3-33, EVI2B, HLA-DMB, MS4A6A, SRL, PGM5, LAIR1, COX10, CCL4, LYNX1, CKM, GSN,
CKMT2, TMIGD3, ARHGAP30, CD163, NDUFA9, HADHA, CD37, TIMMDC1, DOK2, ADPRH, CES2, PDHA1, DUSP3, GAS7, A2M, NRROS, MGST2, ST6GALNAC2, ACOT2, DPT, NRN1, ACSS2, FABP3, IGLV3-21, CD209,
NDUFB5, RP5-1052I5.2, DBNDD2, CD5, IDH3A, RAB4A, UBE2D4, PRSS36, CISD1, GOT1, CCR5, RAB6B, ATPAF1, UQCRFS1, SDHA, SEMA3G, ETFA, GHITM, SGCG, MYOZ2, SFXN4, NDUFA6, TMEM120A, MB, TOMM40L,
TRIM69, PNPLA2, MPC2, HSPB8, CSRP3, RRAGD, LHX6, CIDEB, NDUFAF4, CRYAB, CLYBL, EIF4E3, AQP1, NDUFB4, ATP5F1A, SELENOK, DAZAP2, NDUFB9, PARM1, MLX, CD8A, ICA1, MFN2, IGLV2-14, C1orf115,
CTSH, ARHGAP27, FGR, ITGA7, PARVG, MGST3, PLPBP, ATP5F1B, IGHA1, IDH2, PEBP4, CHPT1, IGHV3-23, RIPK3, ACO2, RILP, TNFSF13, TRARG1, IGLV2-11, CYTH1, DNAJB5, SPI1, NDUFS2, CPT1B, PPP1R3D,
IGHV3-7, EPM2A, RPRD1B, MDH1, CFP, UQCRC2, MYO1F, HSPB7, SDHB, NDUFAF5, GIMAP6, STYXL2, ESAM, AKAP1, SLC12A7, PFKM, AMIGO1, MOCS1, HEYL, PHYH, COQ6, ARMH3, NDUFB6, CCR1, ALAS1,
SUCLG1, FH, HLA-DRB3, ISCA1, GALNT18, RILPL1, RPL3L, TSPYL5, MMRN2, STBD1, FUNDC2, GATB, PPP2R5A, FITM2, TMEM70, TMC8, PTP4A3, CD200R1, COX5B, GPAT3, ACKR1, MLIP, GIMAP5, NFS1, DDO,
TRPM2, TIMM21, COBL, NOAZFP, PRKAG2, IGHV3-15, CYC1, CD52, NCF2, MED9, IL2RG, GRPEL1, SIRT3, FXN, GLUL, SMIM12, RASSF4, GNG7, CILP, VSNL1, IGHV1-18, GPX3, TMBIM4, ITGAX, HCK,
CHCHD4, FCMR, CCDC69, NDUFB10, GTF3A, SLC43A3, PTPRE, DTX1, KIF1C, VWC2, TMEM150B, BDH1, GYPC, ITIH5, EEF1A2, CYP2J2, MDH2, ANXA11, OGDH, SLC4A3, FARS2, PEX11A, IGF1, ADI1, ACAA2,
CHCHD3, ACSL1, CEBPA, CCL13, RASL12, MOB3C, ANKRD9, MARCHF2, IGKV1-9, ASAH1, NDUFC1, NDUFA10, TCAP, ADPRHL1, SMYD2, BABAM2, OAS2, STXBP6, FAM110D, GPD1L, SLC20A2, TRAK1, NDUFAF1, OLFML2A, FOLR2
